Organism: Homo sapiens
Source: SynGO

Annotated genes (2):
- NEFL (neurofilament light chain): PMID 25232125 (intacttissue, confocal, antibody)
- NEFM (neurofilament medium chain): PMID 25869803 (intacttissue, cultneuron, em, wffluo, antibody)

Synaptic term: presynaptic intermediate filament cytoskeleton
GO term: GO:0099182
